hsa-miR-4320
Homo sapiens, Harmonizome dataset TargetScan Predicted Nonconserved microRNA Targets

Link: http://www.targetscan.org/cgi-bin/targetscan/vert_70/targetscan.cgi?mirg=hsa-miR-4320
Set type: microRNA
Association: target gene-microRNA associations predicted using nonconserved miRNA seed sequences
Measurement: association by computational motif search

Genes (283):
SOD1, PXYLP1, LYSMD2, METTL3, DKK4, SMIM15, PDE7A, TOP3A, AKAP6, ACO2, LINC02860, SLC35C1, HERC3, PRKG1, NPY2R, CXCL9, NMD3, DDX43, ITGA4, NAT8, MALT1, CPXCR1, CYB5R4, POLR3B, NR2C1,
HSPA5, SCLY, NAT8B, ZNF250, MRPS14, NIT1, SERTAD2, ITM2B, SLC16A7, GAS1, EXOC6, IP6K2, APBA1, PPIH, WEE1, TRPM3, HOMER1, MC2R, MYOZ2, SH2D2A, MAGEE2, CREM, CARD8, AMPD3, CYLC2,
FAM111B, RRP15, TRIM23, CHD6, CEP44, C10orf90, SDHD, MERTK, TPD52L3, KCNK1, ELOVL6, SPATA18, ZNF808, HDDC2, CASP8, NHLH2, ZNF90, CBLN3, PTPN22, TXNL4A, GALNT11, GREB1, XPNPEP3, TRIB3, LUZP2,
ANKRD18A, SUSD1, CMKLR1, AMER3, MAPK10, KCNH8, NUPR2, SOX5, CCDC142, ARF1, ZFP2, ZNF83, CHD1, SLC38A7, COX19, PEG3, CHRNB3, NECTIN1, NUP58, CTBS, SLC9B1, KRTAP3-2, CCDC144NL, RBM23, KLB,
ZNF611, GRAMD2B, LARP1B, SNX9, TDRD5, ZNF317, USP9Y, ZNF578, LCE1F, ZNF845, SOX2, ACADSB, ZKSCAN5, AXL, SLC5A9, TLL2, TTC39A, IRAK2, PML, ALDH16A1, CFAP58, NAA16, MUM1, FAM221B, ODAPH,
PCMTD1, PHC3, LMTK2, KDM4C, RNASE11, ABCA12, ZNF22, PABIR2, LCE1C, PHF13, SPINK2, ALG10, IL17D, DSC2, TWSG1, ATP5PB, ASCL2, APOL4, PTCD3, TMTC2, KIF13A, GYS1, NPY, ARAP3, FAN1,
C16orf95, ZKSCAN3, SUMO2, ZNF268, DNAAF5, ZNF627, CD209, MARF1, VDR, IKBIP, CYP51A1, EARS2, BDKRB2, C4orf46, KRTAP1-1, ITGA1, ZNF337, NIPAL3, DMBT1, TIMM10B, DHTKD1, PADI2, KIF3A, ZNF701, ZNF514,
HTR7, SIRPA, PKHD1L1, GIPC3, TFAP2B, CSDE1, ZSWIM7, CHRM5, EPS15, OPRM1, WDR37, MBTPS2, EDN2, ITGB1, IFI6, RUFY3, ZNF329, C9orf72, ABHD5, CSF2RB, TUBE1, GLRX, TRIM26, BLTP3A, SLC25A12,
KRTAP10-11, UFM1, INF2, IVD, SFXN5, KLK2, GRIN2A, MTNAP1, ZNF761, AFF2, FBXO48, KIF1C, SIRT7, MAPKAPK2, ADIPOR2, ZNF197, PCSK5, ZNF331, PURB, SOAT1, C2orf68, ALMS1, TMEM207, RANBP2, PCDHB16,
MED1, TIRAP, SNX5, TCAIM, AP4S1, LMCD1, MDFIC, OPN5, WSB1, CCDC117, PSMC2, GPN1, SCN7A, NUDT7, MACF1, SMC2, ZSCAN20, LCE3E, URB2, G3BP1, DPPA2, NUCKS1, ANKRD34B, CD24, PDK1,
TET1, TCHH, CMC2, PCDHB9, DUOX2, TAF5, MPZL2, GNLY, LATS2, SMAD9, RD3, CNNM1, CENPN, WDR33, LCE3D, CALML4, CA10, PPP1R12A, PDPN, MSL1, SOCS1, MAGEC1, TIGD6, NUDT16, NUGGC,
ARNT2, HAUS6, SNX21, ASB7, LRP6, PAPSS2, MMP11, CIT
